# Ppm1h

Organism: Mus musculus
Source: miEAA, NPInter mature

microRNAs (9):
- mmu-miR-410-3p
- mmu-miR-412-3p
- mmu-miR-540-3p
- mmu-miR-1983
- mmu-miR-539-3p
- mmu-miR-201-5p
- mmu-miR-693-3p
- mmu-miR-669n
- mmu-miR-6240
